Organism: Mus musculus
Source: miEAA, GO Annotations indirect mature

microRNAs (21):
mmu-miR-106b-5p, mmu-miR-1192, mmu-miR-126a-3p, mmu-miR-126a-5p, mmu-miR-141-3p, mmu-miR-145a-5p, mmu-miR-155-5p, mmu-miR-17-5p, mmu-miR-199a-5p, mmu-miR-200a-3p, mmu-miR-20a-5p, mmu-miR-2136, mmu-miR-23a-3p, mmu-miR-23b-3p, mmu-miR-31-5p, mmu-miR-335-3p, mmu-miR-466d-5p, mmu-miR-466i-5p, mmu-miR-466k, mmu-miR-466l-5p, mmu-miR-495-3p

microRNA set: pericyte cell differentiation (GO:1904238)
